Organism: Homo sapiens
Source: Enrichr library Jensen TISSUES
Set type: genes or proteins expressed in a tissue or cell type
Resource: http://tissues.jensenlab.org/

Genes (23):
DMBT1, HBB, CST2, CXCL17, CST4, PIGR, FLG, JCHAIN, LCN1, LYZ, MSLN, LACRT, IGLL5, SCGB1D1, LTF, PIP, SCGB2A1, TMSB4X, OPRPN, DCD, CST1, B2M, SLPI

Gene set: Tear
